# UGGCCCU

Organism: Mus musculus
Source: miEAA, miRBase Seed family mature

microRNAs (2):
mmu-miR-328-3p, mmu-miR-6395
